Organism: Homo sapiens
Source: Harmonizome dataset DisGeNET Gene-Disease Associations
Set type: disease
Association: gene-disease associations curated from genetic association studies
Measurement: genetic association by data aggregation from genome-wide association and other genetic association studies

Genes (65):
ACSM3 ALX3 ANOS1 APOA5 APOE AR ARNT2 AVP BMP2 CDK4 CDON CHD7 CSHL1 CTNNB1 CYP17A1 CYP19A1 ECE2 EIF2S3 FLNA FOXA2 GAS1 GH1 GHRH GHRHR GLI2
GNRH1 GNRHR GPC1 GPT HESX1 IGF1 IGSF1 KISS1 KISS1R L1CAM LAMB2 LHX3 LHX4 MAGEL2 NFKB2 NONO NR5A1 OTX2 PACC1 PAX6 POMC POU1F1 PRL PROK2 PROKR2
PROP1 SHOC2 SIM1 SIX3 SLC20A1 SMPD3 SMS SOD1 SOX2 SOX3 SRY SSRP1 SST TACR3 ZSWIM6

Gene list: Hypopituitarism
Diminution or cessation of secretion of one or more hormones from the anterior pituitary gland (including LH; FOLLICLE STIMULATING HORMONE; SOMATOTROPIN; and CORTICOTROPIN). This may result from surgical or radiation ablation, non-secretory PITUITARY NEOPLASMS, metastatic tumors, infarction, PITUITARY APOPLEXY, infiltrative or granulomatous processes, and other conditions.. A condition of diminution or cessation of secretion of one or more hormones from the anterior pituitary gland. This may result from surgical or radiation ablation, non-secretory pituitary neoplasms, metastatic tumors, infarction, pituitary apoplexy, infiltrative or granulomatous processes, and other conditions. (Experimental Factor Ontology, EFO_0001380)
Link: https://www.disgenet.org/browser/0/1/0/C0020635
